THIOACETAMIDE
Homo sapiens, DSigDB

Evidence: text mining of abstracts

Genes named with it (27):
- ROS1 (ROS proto-oncogene 1, receptor tyrosine kinase): PMID 21658760, 21071552, 24796583, 20600801, 19822164
- BCL2 (BCL2 apoptosis regulator): PMID 23925945, 23435943, 21945831, 22221674, 21885874
- MPO (myeloperoxidase): PMID 23933916, 22564261, 20408881, 20534638, 20534638, 22886620
- SLC17A5 (solute carrier family 17 member 5): PMID 22366016, 20708059, 21499011, 21647311, 22617138, 21251946
- ROCK1 (Rho associated coiled-coil containing protein kinase 1): PMID 20551467, 23798564, 21953216, 21419209, 20162727, 20162727
- AQP4 (aquaporin 4): PMID 24321433, 24321433, 24321433, 22321890, 22321890, 22321890
- ABCA1 (ATP binding cassette subfamily A member 1): PMID 21790536, 22700824, 20423715, 22989190, 20231820
- HFE (homeostatic iron regulator): PMID 21618580, 20969492, 21499011, 23947562, 23798564, 23902531
- RNASEH2A (ribonuclease H2 subunit A): PMID 23902531, 24196965, 23271722, 22102319, 22535497, 22535497
- MMP9 (matrix metallopeptidase 9): PMID 22776464, 22076170, 23150236, 24611903, 24611903, 20162727
- ABCC2 (ATP binding cassette subfamily C member 2): PMID 21332553, 20663976, 20663976, 22925079, 22925079
- TNF (tumor necrosis factor): PMID 23898371, 21071552, 21969711, 21151447, 20378990, 20378990
- HMOX1 (heme oxygenase 1): PMID 22886620, 24846271, 22732220, 22535497, 22535497
- MMP2 (matrix metallopeptidase 2): PMID 24929999, 24704557, 23829630, 23829630, 22507133, 24751970
- ACKR5 (atypical chemokine receptor 5): PMID 21499011, 24619965, 23150236, 22103576, 22103576, 24710173
- CYP2C8 (cytochrome P450 family 2 subfamily C member 8): PMID 23914059, 22867114, 22266841, 22266841, 24846271, 20036707
- CASP3 (caspase 3): PMID 21168456, 24119135, 20713078, 22646289, 22700824, 24611903
- TLR4 (toll like receptor 4): PMID 24261962, 24261962, 24560906, 20378990, 20378990, 22285267
- HEBP1 (heme binding protein 1): PMID 24846271, 22732220, 22732220, 24379627, 22535497
- ALB (albumin): PMID 23986971, 20587139, 20587139, 22226772, 23288050, 21647311
- CCN2 (cellular communication network factor 2): PMID 22330337, 23903851, 22076170, 21419209, 22899499, 24379627
- SLC7A1 (solute carrier family 7 member 1): PMID 22420551, 24388909, 24156366, 24191312, 23569935, 21885874
- ISYNA1 (inositol-3-phosphate synthase 1): PMID 23513473, 22564261, 21071552, 22863721, 21419209, 21087666
- GPX1 (glutathione peroxidase 1): PMID 24156366, 23569935, 23903851, 21885874, 22078949, 23569961
- PCNA (proliferating cell nuclear antigen): PMID 21757985, 24701154, 24396831, 20091025, 21959302, 23219601
- LDHA (lactate dehydrogenase A): PMID 22867114, 22078949, 20600801, 22102319, 24063407
- IL6 (interleukin 6): PMID 23978713, 21952315, 21952315, 24747241, 21717514, 21410800
